breast angiosarcoma
Homo sapiens, Rat Genome Database disease ontology annotations

An angiosarcoma and sarcoma of breast and vascular neoplasm of breast that is located in the cells that line the blood vessels within the breast or underarm area.

Identifier: DOID:4511
Synonyms: angiosarcoma of the breast; hemangiosarcoma of the breast
Parent terms: is a angiosarcoma; is a breast sarcoma
Evidence codes: IAGP association of genotype and phenotype

Genes annotated directly (3):
- KDR (kinase insert domain receptor): IAGP PMID:32123305
- PIK3CA (phosphatidylinositol-4,5-bisphosphate 3-kinase catalytic subunit alpha): IAGP PMID:32123305
- PTPRB (protein tyrosine phosphatase receptor type B): IAGP PMID:32123305
